microRNA set: ventral spinal cord development (GO:0021517)
Species: Homo sapiens
Database: miEAA, GO Annotations indirect mature

microRNAs (81):
hsa-miR-1-3p hsa-miR-10b-5p hsa-miR-125b-5p hsa-miR-1277-5p hsa-miR-1296-5p hsa-miR-130b-3p hsa-miR-140-5p hsa-miR-18a-3p hsa-miR-190a-3p hsa-miR-192-5p hsa-miR-19b-3p hsa-miR-203a-3p hsa-miR-215-5p hsa-miR-218-5p hsa-miR-223-3p hsa-miR-223-5p hsa-miR-25-3p hsa-miR-26b-5p hsa-miR-30b-5p hsa-miR-31-3p hsa-miR-31-5p hsa-miR-3119 hsa-miR-3121-5p hsa-miR-3145-5p hsa-miR-3161
hsa-miR-3170 hsa-miR-3194-3p hsa-miR-329-3p hsa-miR-335-3p hsa-miR-342-5p hsa-miR-361-5p hsa-miR-362-3p hsa-miR-3650 hsa-miR-365a-3p hsa-miR-374a-5p hsa-miR-377-3p hsa-miR-3929 hsa-miR-3941 hsa-miR-4260 hsa-miR-4289 hsa-miR-4455 hsa-miR-4464 hsa-miR-4478 hsa-miR-450a-2-3p hsa-miR-4643 hsa-miR-4651 hsa-miR-466 hsa-miR-4664-5p hsa-miR-4748 hsa-miR-4789-3p
hsa-miR-4789-5p hsa-miR-488-3p hsa-miR-5011-5p hsa-miR-508-5p hsa-miR-510-3p hsa-miR-541-3p hsa-miR-5572 hsa-miR-574-5p hsa-miR-599 hsa-miR-603 hsa-miR-608 hsa-miR-653-5p hsa-miR-654-5p hsa-miR-6728-3p hsa-miR-6737-5p hsa-miR-6740-5p hsa-miR-6747-5p hsa-miR-6769a-5p hsa-miR-6769b-5p hsa-miR-6793-3p hsa-miR-6796-3p hsa-miR-6812-5p hsa-miR-6819-5p hsa-miR-6834-3p hsa-miR-6855-5p
hsa-miR-6867-5p hsa-miR-7-5p hsa-miR-8485 hsa-miR-92a-2-5p hsa-miR-93-5p hsa-miR-95-5p
